Organism: Saccharomyces cerevisiae S288C
Source: Gene Ontology annotations
Aspect: biological process
Evidence codes: IBA biological aspect of ancestor; IEA electronic annotation; IGI genetic interaction; IMP mutant phenotype

Genes annotated directly (5):
- PSK1 (serine/threonine protein kinase PSK1): involved in, IMP PMID:12372297; IBA; IEA
- PCL8 (Pcl8p): involved in, IGI with PCL10 PMID:9584169; IMP PMID:9584169
- PSK2 (serine/threonine protein kinase PSK2): involved in, IGI with UGP1 PMID:12372297; IMP PMID:12372297; IBA; IEA
- PHO85 (cyclin-dependent serine/threonine-protein kinase PHO85): involved in, IMP PMID:9584169
- PCL10 (Pcl10p): involved in, IGI with PCL8 PMID:9584169; IMP PMID:9584169

GO term: negative regulation of glycogen biosynthetic process
Any process that stops, prevents, or reduces the frequency, rate or extent of the chemical reactions and pathways resulting in the formation of glycogen.
Identifier: GO:0045719
Synonyms: down regulation of glycogen biosynthetic process; down-regulation of glycogen biosynthetic process; downregulation of glycogen biosynthetic process; negative regulation of glycogen anabolism; negative regulation of glycogen biosynthesis; negative regulation of glycogen formation
Parent terms: is a regulation of glycogen biosynthetic process; is a negative regulation of macromolecule biosynthetic process; is a negative regulation of glycogen metabolic process
Regulates: negatively regulates glycogen biosynthetic process
